Organism: Homo sapiens
Source: Alliance of Genome Resources disease annotations
Evidence codes: IAGP association of genotype and phenotype; IEA electronic annotation

Associated genes (2):
- LIPA (lipase A, lysosomal acid type): implicated, IAGP PMID:6097111; IAGP
- TSPO (translocator protein): implicated via orthology, IEA based on Tspo (Rno)

Disease: cholesterol ester storage disease
A lysosomal acid lipase deficiency characterized by onset in childhood or later of progressive accumulation of cholesteryl esters and triglycerides primarily in the liver and spleen.
Identifier: DOID:14502
Synonyms: cholesteryl ester storage disease; partial cholesterol ester hydrolase deficiency; partial LAL deficiency; partial LIPA deficiency; partial lysosomal acid lipase deficiency
Parent terms: is a lysosomal acid lipase deficiency
